# Plasmacytoid Dendritic cell - Liver

Organism: Homo sapiens
Source: Enrichr library HuBMAP ASCTplusB augmented 2022
Set type: marker genes of a cell type
Resource: https://hubmapconsortium.github.io/ccf-asct-reporter/

Genes (101):
- MYO1F (myosin IF)
- JAM2 (junctional adhesion molecule 2)
- NOTCH4 (notch receptor 4)
- ARL11 (ARF like GTPase 11)
- ATG16L2 (autophagy related 16 like 2)
- SCML4 (Scm polycomb group protein like 4)
- GABPB2 (GA binding protein transcription factor subunit beta 2)
- SLC24A4 (solute carrier family 24 member 4)
- PILRA (paired immunoglobin like type 2 receptor alpha)
- TSPOAP1 (TSPO associated protein 1)
- ITGAX (integrin subunit alpha X)
- LAT2 (linker for activation of T cells family member 2)
- SLAMF6 (SLAM family member 6)
- GAB3 (GRB2 associated binding protein 3)
- FGD2 (FYVE, RhoGEF and PH domain containing 2)
- PTPN7 (protein tyrosine phosphatase non-receptor type 7)
- LILRB4 (leukocyte immunoglobulin like receptor B4)
- CIITA (class II major histocompatibility complex transactivator)
- C5AR2 (complement C5a receptor 2)
- HVCN1 (hydrogen voltage gated channel 1)
- LY9 (lymphocyte antigen 9)
- DOCK8 (dedicator of cytokinesis 8)
- LAIR1 (leukocyte associated immunoglobulin like receptor 1)
- CD226 (CD226 molecule)
- CD72 (CD72 molecule)
- SLCO3A1 (solute carrier organic anion transporter family member 3A1)
- PARVG (parvin gamma)
- FMNL3 (formin like 3)
- ITGAM (integrin subunit alpha M)
- PTGIR (prostaglandin I2 receptor)
- ST8SIA4 (ST8 alpha-N-acetyl-neuraminide alpha-2,8-sialyltransferase 4)
- TASL (TLR adaptor interacting with endolysosomal SLC15A4)
- PARP15 (poly(ADP-ribose) polymerase family member 15)
- RUNX3 (RUNX family transcription factor 3)
- SLC25A45 (solute carrier family 25 member 45)
- LILRB1 (leukocyte immunoglobulin like receptor B1)
- TRAF3IP3 (TRAF3 interacting protein 3)
- KCNMB1 (potassium calcium-activated channel subfamily M regulatory beta subunit 1)
- PTPRE (protein tyrosine phosphatase receptor type E)
- IKZF3 (IKAROS family zinc finger 3)
- LRRC25 (leucine rich repeat containing 25)
- SLC11A1 (solute carrier family 11 member 1)
- HLA-DQA1 (major histocompatibility complex, class II, DQ alpha 1)
- IL16 (interleukin 16)
- FILIP1 (filamin A interacting protein 1)
- IL12RB1 (interleukin 12 receptor subunit beta 1)
- MAP4K1 (mitogen-activated protein kinase kinase kinase kinase 1)
- CSF2RA (colony stimulating factor 2 receptor subunit alpha)
- HAVCR2 (hepatitis A virus cellular receptor 2)
- TNFSF14 (TNF superfamily member 14)
- SCARF1 (scavenger receptor class F member 1)
- WAS (WASP actin nucleation promoting factor)
- SNX20 (sorting nexin 20)
- RIPOR2 (RHO family interacting cell polarization regulator 2)
- CD6 (CD6 molecule)
- RASAL3 (RAS protein activator like 3)
- ZMAT1 (zinc finger matrin-type 1)
- LILRA2 (leukocyte immunoglobulin like receptor A2)
- P2RX7 (purinergic receptor P2X 7)
- C16orf54 (chromosome 16 open reading frame 54)
- CD180 (CD180 molecule)
- GPRIN3 (GPRIN family member 3)
- CLEC2D (C-type lectin domain family 2 member D)
- ARHGAP30 (Rho GTPase activating protein 30)
- RASGRP4 (RAS guanyl releasing protein 4)
- HLA-DOA (major histocompatibility complex, class II, DO alpha)
- WFDC1 (WAP four-disulfide core domain 1)
- SLAMF7 (SLAM family member 7)
- GPR132 (G protein-coupled receptor 132)
- SCIMP (SLP adaptor and CSK interacting membrane protein)
- PTPRC (protein tyrosine phosphatase receptor type C)
- VAV1 (vav guanine nucleotide exchange factor 1)
- NHSL2 (NHS like 2)
- FERMT3 (FERM domain containing kindlin 3)
- PLA2G4C (phospholipase A2 group IVC)
- ENTPD1 (ectonucleoside triphosphate diphosphohydrolase 1)
- PDE1B (phosphodiesterase 1B)
- GAS7 (growth arrest specific 7)
- KLHL6 (kelch like family member 6)
- ACAP1 (ArfGAP with coiled-coil, ankyrin repeat and PH domains 1)
- GBP4 (guanylate binding protein 4)
- NLRC3 (NLR family CARD domain containing 3)
- FCN1 (ficolin 1)
- RASGRP3 (RAS guanyl releasing protein 3)
- KLRD1 (killer cell lectin like receptor D1)
- USHBP1 (USH1 protein network component harmonin binding protein 1)
- FMNL1 (formin like 1)
- ADGRE2 (adhesion G protein-coupled receptor E2)
- SPN (sialophorin)
- CYTH4 (cytohesin 4)
- NCF1 (neutrophil cytosolic factor 1)
- PHACTR1 (phosphatase and actin regulator 1)
- NAIP (NLR family apoptosis inhibitory protein)
- PLCB2 (phospholipase C beta 2)
- ABCA9 (ATP binding cassette subfamily A member 9)
- NLRP3 (NLR family pyrin domain containing 3)
- KCNK6 (potassium two pore domain channel subfamily K member 6)
- PTPN22 (protein tyrosine phosphatase non-receptor type 22)
- ADAP2 (ArfGAP with dual PH domains 2)
- WDFY4 (WDFY family member 4)
- CD84 (CD84 molecule)
